GO0061351 neural precursor cell proliferation
Rattus norvegicus, miEAA, miRWalk GO mature

microRNAs (1):
- rno-miR-23a-3p
